Organism: Drosophila melanogaster
Source: Gene Ontology annotations
Aspect: cellular component
Evidence codes: IBA biological aspect of ancestor; IDA direct assay

Genes annotated directly (1):
- Clk (Clock): part of, IDA PMID:27489346; IBA

GO term: CLOCK-BMAL transcription complex
Transcription factor complex which interacts with E-box regulatory elements in target genes, including Period (Per1, Per2, Per3) and Cryptochrome (Cry1, Cry2), to activate their transcription during the daytime. The CRY-PER complexes inhibit CLOCK-BMAL1-driven transcription in a negative feedback loop to generate circadian rhythms.
Identifier: GO:1990513
Synonyms: CLOCK/BMAL complex
Parent terms: is a RNA polymerase II transcription regulator complex
